Child Attention Deficit Disorder
Homo sapiens, Harmonizome dataset DisGeNET Gene-Disease Associations

Link: https://www.disgenet.org/browser/0/1/0/C0004269
Set type: disease
Association: gene-disease associations curated from genetic association studies
Measurement: genetic association by data aggregation from genome-wide association and other genetic association studies

Genes (23):
ZMYM2, CSF2, LOC105379528, ITPA, LAIR1, IL2, SERPINA1, APOE, PIK3CA, NTPCR, PIK3CG, MECP2, C9orf72, PTEN, AKT1, LAMC2, PIK3CB, PIK3CD, LOC102723407, INS, SMUG1, CD38, LOC102724971
